Organism: Mus musculus
Source: Enrichr library MGI Mammalian Phenotype Level 4 2024
Set type: genes associated with a phenotype
Resource: http://www.informatics.jax.org/

Genes (21):
Adm2, Slc33a1, Il17ra, Ncf1, Fhit, Dsg3, Rag2, Adprh, Abl1, Bcl10, Cap2, Prf1, Wrn, Map3k14, TP63, Il4ra, Krt10, Csf2rb, Sh2d1a, Cybb, Cftr

Set: Increased Susceptibility To Infection MP:0002406
